Organism: Homo sapiens
Source: miEAA, miRBase Seed family mature

microRNAs (1):
- hsa-miR-4786-5p

microRNA set: GAGACCA
